Organism: Macaca mulatta
Source: Gene Ontology annotations
Aspect: biological process
Evidence codes: IEA electronic annotation

Genes annotated directly (2):
- FOXP1 (forkhead box P1): involved in, IEA
- SYT11 (synaptotagmin 11): involved in, IEA

Further genes annotated to more specific terms (12):
- MAPKBP1 (mitogen-activated protein kinase binding protein 1)
- NLRP10 (NLR family pyrin domain containing 10)
- DUOX1 (dual oxidase 1)
- CYBA (cytochrome b-245 alpha chain)
- ARG2 (arginase 2)
- EMILIN1 (elastin microfibril interfacer 1)
- EMILIN2 (elastin microfibril interfacer 2)
- GRN (granulin precursor)
- KLK3 (kallikrein related peptidase 3)
- HAVCR2 (hepatitis A virus cellular receptor 2)
- SPINK5 (serine peptidase inhibitor Kazal type 5)
- PGC (progastricsin)

GO term: regulation of defense response to bacterium
Any process that modulates the frequency, rate or extent of defense response to bacterium.
Identifier: GO:1900424
Synonyms: regulation of defence response to bacteria; regulation of defence response to bacterium; regulation of defense response to bacteria
Parent terms: is a regulation of response to biotic stimulus; is a regulation of defense response; is a regulation of response to external stimulus
Regulates: regulates defense response to bacterium
Child terms with annotated genes: negative regulation of defense response to bacterium (4); positive regulation of defense response to bacterium (9)
